Organism: Homo sapiens
Source: Enrichr library DisGeNET
Set type: genes associated with a disease
Resource: https://www.disgenet.org

Genes (46):
- NUP107 (nucleoporin 107)
- FGA (fibrinogen alpha chain)
- MMACHC (metabolism of cobalamin associated C)
- CD151 (CD151 molecule (Raph blood group))
- IFT140 (intraflagellar transport 140)
- WT1 (WT1 transcription factor)
- TP53RK (TP53 regulating kinase)
- PRODH (proline dehydrogenase 1)
- FAM20A (FAM20A golgi associated secretory pathway pseudokinase)
- NLRP3 (NLR family pyrin domain containing 3)
- UMOD (uromodulin)
- TMEM216 (transmembrane protein 216)
- SEC61A1 (SEC61 translocon subunit alpha 1)
- SCNN1B (sodium channel epithelial 1 subunit beta)
- SCNN1G (sodium channel epithelial 1 subunit gamma)
- SCARB2 (scavenger receptor class B member 2)
- CEP290 (centrosomal protein 290)
- CCND1 (cyclin D1)
- VPS33B (VPS33B late endosome and lysosome associated)
- LYZ (lysozyme)
- ZNF423 (zinc finger protein 423)
- GLA (galactosidase alpha)
- CC2D2A (coiled-coil and C2 domain containing 2A)
- APOA1 (apolipoprotein A1)
- TMEM237 (transmembrane protein 237)
- WFS1 (wolframin ER transmembrane glycoprotein)
- LAGE3 (L antigen family member 3)
- MAFB (MAF bZIP transcription factor B)
- INPP5E (inositol polyphosphate-5-phosphatase E)
- TTR (transthyretin)
- TMEM138 (transmembrane protein 138)
- SAA1 (serum amyloid A1)
- NPHP1 (nephrocystin 1)
- TMEM231 (transmembrane protein 231)
- ALG1 (ALG1 chitobiosyldiphosphodolichol beta-mannosyltransferase)
- COL4A1 (collagen type IV alpha 1 chain)
- RPGRIP1L (RPGRIP1 like)
- OSGEP (O-sialoglycoprotein endopeptidase)
- TPRKB (TP53RK binding protein)
- TMEM67 (transmembrane protein 67)
- CLDN19 (claudin 19)
- B2M (beta-2-microglobulin)
- WDR73 (WD repeat domain 73)
- VIPAS39 (VPS33B interacting protein, apical-basolateral polarity regulator, spe-39 homolog)
- WDR19 (WD repeat domain 19)
- CISD2 (CDGSH iron sulfur domain 2)

Set: Kidney damage
